Organism: Mus musculus
Source: CellMarker 2.0
Tissue: Caecum
Condition: normal

Marker genes (1):
- Ca1 (carbonic anhydrase 1): experiment (PMID 35365634)

Cell type: Enterocyte, Caecum
Cell Ontology: CL:0000584
Papers: Defining the early stages of intestinal colonisation by whipworms. Nature communications 2022 (PMID 35365634)
